GO term: SNARE complex
Species: Drosophila melanogaster
Database: Gene Ontology annotations
Description: A protein complex involved in membrane fusion; a stable ternary complex consisting of a four-helix bundle, usually formed from one R-SNARE and three Q-SNAREs with an ionic layer sandwiched between hydrophobic layers. One well-characterized example is the neuronal SNARE complex formed of synaptobrevin 2, syntaxin 1a, and SNAP-25.
Identifier: GO:0031201
Parent terms: is a membrane protein complex; part of cytoplasm
Aspect: cellular component
Evidence codes: IBA biological aspect of ancestor; IC inferred by curator; IDA direct assay; IEA electronic annotation; IPI physical interaction; ISM sequence model; ISS sequence or structural similarity

Genes annotated directly (16):
- cpx (complexin): part of, IBA
- nSyb (neuronal Synaptobrevin): part of, IDA PMID:20688915; IDA PMID:21316453; IBA
- Sec22 (Secretory 22): part of, IBA; ISS PMID:15544955
- Snap24 (Synaptosomal-associated protein 24kDa): part of, ISS; IBA; IEA
- Snap25 (Synaptosomal-associated protein 25kDa): part of, IDA PMID:20688915; IDA PMID:21316453; ISS; IBA; 1 more
- Snap29 (Synaptosomal-associated protein 29kDa): part of, IDA PMID:23671310; IPI with Syx13, Vamp7 PMID:29066608; IBA
- Syb (Synaptobrevin): part of, IBA
- Syx13 (Syntaxin 13): part of, IPI with Vamp7, FB:FBgn0290324 PMID:29066608; ISS; IBA
- Syx16 (Syntaxin 16): part of, IC PMID:12414991; IBA
- Syx17 (Syntaxin 17): part of, IDA PMID:23671310; IBA
- Syx1A (Syntaxin 1A): part of, IDA PMID:20688915; IDA PMID:21316453; IBA
- Syx5 (Syntaxin 5): part of, IBA; ISM PMID:12435359
- Syx6 (Syntaxin 6): part of, IBA
- Vamp7 (Vesicle-associated membrane protein 7): part of, IDA PMID:23671310; IPI with Syx13, FB:FBgn0290324 PMID:29066608; IBA
- Vti1b (Vesicle transport through interaction with t-SNAREs 1b): part of, ISS; ISM
- Ykt6 (YKT6 v-SNARE): part of, IBA; ISS PMID:15544955

Genes annotated directly: part of, ISS; IBA (10):
- Bet1 (Blocked early in transport 1)
- Gos28 (Golgi SNARE, 28 kDa)
- Membrin (membrin)
- Sec20 (Secretory 20)
- Syx18 (Syntaxin 18)
- Syx4 (Syntaxin 4)
- Syx7 (Syntaxin 7)
- Syx8 (Syntaxin 8)
- Use1 (Unconventional SNARE in the ER 1)
- Vti1a (Vesicle transport through interaction with t-SNAREs 1a)
